purine nucleotide transport
Mus musculus, Gene Ontology annotations

The directed movement of a purine nucleotide, any compound consisting of a purine nucleoside esterified with (ortho)phosphate, into, out of or within a cell.

Identifier: GO:0015865
Parent terms: is a nucleotide transport
Child terms with annotated genes: guanine nucleotide transport (10); purine ribonucleotide transport (35); adenine nucleotide transport (37)
Aspect: biological process
Evidence codes: IEA electronic annotation; ISO sequence orthology

Genes annotated directly (1):
- Abcc5 (ATP-binding cassette, sub-family C member 5): involved in, IEA; ISO

Further genes annotated to more specific terms (37):
- Slc17a9 (solute carrier family 17, member 9)
- Shoc2 (Shoc2, leucine rich repeat scaffold protein)
- Abcc6 (ATP-binding cassette, sub-family C member 6)
- Slc19a1 (solute carrier family 19 (folate transporter), member 1)
- Lrrc8a (leucine rich repeat containing 8A VRAC subunit A)
- Ank (progressive ankylosis)
- Cd47 (CD47 antigen (Rh-related antigen, integrin-associated signal transducer))
- Lrrc8c (leucine rich repeat containing 8 family, member C)
- Panx1 (pannexin 1)
- Gja1 (gap junction protein, alpha 1)
- Slc25a5 (solute carrier family 25 (mitochondrial carrier, adenine nucleotide translocator), member 5)
- Adcy10 (adenylate cyclase 10)
- Slc25a25 (solute carrier family 25 (mitochondrial carrier, phosphate carrier), member 25)
- Calhm3 (calcium homeostasis modulator 3)
- Gjb1 (gap junction protein, beta 1)
- Slc25a31 (solute carrier family 25 (mitochondrial carrier; adenine nucleotide translocator), member 31)
- Slc25a47 (solute carrier family 25, member 47)
- Calhm2 (calcium homeostasis modulator family member 2)
- Slc25a54 (solute carrier family 25, member 54)
- Slc25a53 (solute carrier family 25, member 53)
- Slc35b1 (solute carrier family 35, member B1)
- Lrrc8e (leucine rich repeat containing 8 family, member E)
- Slc35b3 (solute carrier family 35, member B3)
- Slc25a23 (solute carrier family 25 (mitochondrial carrier; phosphate carrier), member 23)
- Calhm1 (calcium homeostasis modulator 1)
- Slc25a4 (solute carrier family 25 (mitochondrial carrier, adenine nucleotide translocator), member 4)
- Slc25a24 (solute carrier family 25 (mitochondrial carrier, phosphate carrier), member 24)
- Slc25a42 (solute carrier family 25, member 42)
- P2rx7 (purinergic receptor P2X, ligand-gated ion channel, 7)
- Lrrc8b (leucine rich repeat containing 8 family, member B)
- Abcc4 (ATP-binding cassette, sub-family C member 4)
- Calhm6 (calcium homeostasis modulator family member 6)
- Slc25a41 (solute carrier family 25, member 41)
- Slc25a51 (solute carrier family 25, member 51)
- Slc35b2 (solute carrier family 35, member B2)
- Slc46a2 (solute carrier family 46, member 2)
- Slc25a17 (solute carrier family 25 (mitochondrial carrier, peroxisomal membrane protein), member 17)
